Gene list: ESR1-15608294-MCF7-human
Species: Homo sapiens
Database: Harmonizome dataset ChEA Transcription Factor Binding Site Profiles
Study: PMID:15608294
Set type: transcription factor binding site profile
Association: gene-transcription factor binding site profile associations from low-throughput or high-throughput transcription factor functional studies
Measurement: association by data aggregation

Genes (87):
- ABCG2 (ATP binding cassette subfamily G member 2 (JR blood group))
- AGT (angiotensinogen)
- ASB16 (ankyrin repeat and SOCS box containing 16)
- AVP (arginine vasopressin)
- BCAN (brevican)
- BCL2 (BCL2 apoptosis regulator)
- BRCA1 (BRCA1 DNA repair associated)
- BRF1 (BRF1 general transcription factor IIIB subunit)
- BRIP1 (BRCA1 interacting DNA helicase 1)
- C3 (complement C3)
- CASP8AP2 (caspase 8 associated protein 2)
- CCNH (cyclin H)
- CGN (cingulin)
- CHAT (choline O-acetyltransferase)
- CKB (creatine kinase B)
- CMAS (cytidine monophosphate N-acetylneuraminic acid synthetase)
- CNTNAP1 (contactin associated protein 1)
- COL1A2 (collagen type I alpha 2 chain)
- COMT (catechol-O-methyltransferase)
- COX7A2 (cytochrome c oxidase subunit 7A2)
- CRCP (CGRP receptor component)
- CSDE1 (cold shock domain containing E1)
- CTSD (cathepsin D)
- CYP1B1 (cytochrome P450 family 1 subfamily B member 1)
- DCC (DCC netrin 1 receptor)
- DGKI (diacylglycerol kinase iota)
- EBAG9 (estrogen receptor binding site associated antigen 9)
- EFEMP1 (EGF-like fibulin extracellular matrix protein 1)
- EFNA5 (ephrin A5)
- EIF3C (eukaryotic translation initiation factor 3 subunit C)
- ENSA (endosulfine alpha)
- EXOSC8 (exosome component 8)
- F12 (coagulation factor XII)
- FOS (Fos proto-oncogene, AP-1 transcription factor subunit)
- GRK3 (G protein-coupled receptor kinase 3)
- GSE1 (Gse1 coiled-coil protein)
- H2BC8 (H2B clustered histone 8)
- HOXA10 (homeobox A10)
- HOXC13 (homeobox C13)
- HRAS (HRas proto-oncogene, GTPase)
- HSF2BP (heat shock transcription factor 2 binding protein)
- IGDCC4 (immunoglobulin superfamily DCC subclass member 4)
- LCN2 (lipocalin 2)
- LCOR (ligand dependent nuclear receptor corepressor)
- LTA4H (leukotriene A4 hydrolase)
- LTF (lactotransferrin)
- MAGI1 (membrane associated guanylate kinase, WW and PDZ domain containing 1)
- MCM3 (minichromosome maintenance complex component 3)
- MCUR1 (mitochondrial calcium uniporter regulator 1)
- MGA (MAX dimerization protein MGA)
- MOV10 (Mov10 RNA helicase)
- NMNAT2 (nicotinamide nucleotide adenylyltransferase 2)
- NQO1 (NAD(P)H quinone dehydrogenase 1)
- NUP155 (nucleoporin 155)
- OVGP1 (oviductal glycoprotein 1)
- OXT (oxytocin/neurophysin I prepropeptide)
- PELP1 (proline, glutamate and leucine rich protein 1)
- PGR (progesterone receptor)
- PGRMC1 (progesterone receptor membrane component 1)
- PITX2 (paired like homeodomain 2)
- PLEKHA6 (pleckstrin homology domain containing A6)
- PMPCA (peptidase, mitochondrial processing subunit alpha)
- PRL (prolactin)
- PTMA (prothymosin alpha)
- RPS16 (ribosomal protein S16)
- SCARB1 (scavenger receptor class B member 1)
- SDC3 (syndecan 3)
- SERPINB9 (serpin family B member 9)
- SERPINE1 (serpin family E member 1)
- SIRT3 (sirtuin 3)
- SRSF1 (serine and arginine rich splicing factor 1)
- TERT (telomerase reverse transcriptase)
- TFAP2C (transcription factor AP-2 gamma)
- TFF1 (trefoil factor 1)
- TGFA (transforming growth factor alpha)
- TMEM185A (transmembrane protein 185A)
- TNPO2 (transportin 2)
- TP53 (tumor protein p53)
- TRIP10 (thyroid hormone receptor interactor 10)
- VEGFA (vascular endothelial growth factor A)
- VKORC1 (vitamin K epoxide reductase complex subunit 1)
- ZC3H4 (zinc finger CCCH-type containing 4)
- ZNF217 (zinc finger protein 217)
- ZNF525 (zinc finger protein 525)
- ZNF566 (zinc finger protein 566)
- ZNF600 (zinc finger protein 600)
- ZNF611 (zinc finger protein 611)
